Organism: Homo sapiens
Source: Enrichr library PFOCR Pathways 2023
Set type: genes read from a pathway figure of a published paper
Resource: https://pfocr.wikipathways.org/

Genes (31):
AGO2, AKT1, AKT2, APP, ARHGDIA, ARPC5, BAG2, ETV1, FYN, GSTO1, HSPB1, KCNA2, LIMK1, MAP2K6, MAPK15, PNP, PNP2, POR, RHOA, RTN4, SOD1, SOD2, STAT1, STAT2, STAT3,
STAT5A, STAT5B, STAT6, TNPO1, TSC2, YWHAZ

Set: PMC6008067 F5
Study: PMC6008067
